microRNA set: CAMK2B
Species: Homo sapiens
Database: miEAA, NPInter mature

microRNAs (23):
- hsa-miR-490-3p
- hsa-miR-1206
- hsa-miR-612
- hsa-miR-516a-3p
- hsa-miR-432-3p
- hsa-miR-199b-3p
- hsa-miR-10b-3p
- hsa-miR-675-3p
- hsa-miR-4307
- hsa-miR-452-3p
- hsa-miR-124-3p
- hsa-miR-335-3p
- hsa-miR-10a-3p
- hsa-miR-2277-3p
- hsa-miR-1285-3p
- hsa-miR-4298
- hsa-miR-186-3p
- hsa-miR-516b-3p
- hsa-miR-433-3p
- hsa-miR-188-3p
- hsa-miR-4297
- hsa-miR-6866-3p
- hsa-miR-129-2-3p
